1-alkylglycerophosphocholine O-acyltransferase activity
Sus scrofa, Gene Ontology annotations

Catalysis of the reaction: 1-alkyl-sn-glycero-3-phosphocholine + acyl-CoA = 1-alkyl-2-acyl-sn-glycero-3-phosphocholine + CoA.

Identifier: GO:0047191
Parent terms: is a acyltransferase activity, transferring groups other than amino-acyl groups
Aspect: molecular function
Evidence codes: IEA electronic annotation

Genes annotated directly (1):
- LPCAT1 (lysophosphatidylcholine acyltransferase 1): enables, IEA
